Organism: Homo sapiens
Source: Harmonizome dataset GO Biological Process Annotations 2025
Set type: biological process
Association: gene-biological process associations from curated gene annotations
Measurement: association by literature curation

Genes (9):
AKT1, INPP5K, PPP1R3A, PPP1R3B, PPP1R3C, PPP1R3D, PPP1R3E, PPP1R3F, PPP1R3G

Gene list: regulation of glucan biosynthetic process
Any process that modulates the rate, frequency, or extent of glucan biosynthesis. Glucan biosynthetic processes are the chemical reactions and pathways resulting in the formation of glucans, polysaccharides consisting only of glucose residues. (Gene Ontology, GO_0010962)
Link: http://amigo.geneontology.org/amigo/term/GO:0010962
